# AMELX

Organism: Homo sapiens
Source: miEAA, NPInter precursor

microRNAs (2):
hsa-mir-148a, hsa-mir-320a
